ILVBL (Homo sapiens): relations recorded in MSigDB transcription factor motif sets

ILVBL has its expression controlled by CREB1; ESRRA; HNF4A; NRF1; SREBF1; TP53.